Gene set: pyloric stenosis
Species: Homo sapiens
Database: Harmonizome dataset HPO Gene-Disease Associations
Link: http://compbio.charite.de/hpoweb/showterm?id=HP:0002021
Set type: phenotype
Association: gene-phenotype associations by mapping disease genes to disease phenotypes
Measurement: association by data aggregation

Genes (61):
BCR, CAVIN1, CCBE1, COL18A1, CRKL, CYBA, CYBB, DHCR7, DHODH, FAT4, FGFR2, FIG4, FLNA, GABRD, GATA3, HDAC4, HDAC8, HNF1B, HRAS, ITGA6, ITGB4, KANSL1, KCNAB2, LAMA3, LAMB3,
LAMC2, LTBP4, MAPK1, MED12, MTM1, NAA10, NCF1, NCF2, NCF4, NIPBL, NPHS1, OTC, PEX1, PEX10, PEX11B, PEX12, PEX13, PEX14, PEX16, PEX19, PEX2, PEX26, PEX3, PEX5, PEX6,
PIEZO2, PRDM16, RAD21, SERPINH1, SH2B1, SKI, SLC2A10, SMC1A, SMC3, TBX3, TFAP2A
